Compound: PD084368
Species: Homo sapiens
Database: Probes & Drugs

Targets (11):
- HDAC1 (histone deacetylase 1): cellular pActivity 4.57
- HDAC10 (histone deacetylase 10): cellular pActivity 4.57
- HDAC11 (histone deacetylase 11): cellular pActivity 4.57
- HDAC2 (histone deacetylase 2): cellular pActivity 4.57
- HDAC3 (histone deacetylase 3): cellular pActivity 4.57
- HDAC4 (histone deacetylase 4): cellular pActivity 4.57
- HDAC5 (histone deacetylase 5): cellular pActivity 4.57
- HDAC6 (histone deacetylase 6): cellular pActivity 4.57
- HDAC7 (histone deacetylase 7): cellular pActivity 4.57
- HDAC8 (histone deacetylase 8): cellular pActivity 4.57
- HDAC9 (histone deacetylase 9): cellular pActivity 4.57
